Abnormal T Cell Morphology MP:0008037
Mus musculus, Enrichr library MGI Mammalian Phenotype Level 4 2024

Set type: genes associated with a phenotype
Resource: http://www.informatics.jax.org/

Genes (37):
- Aire (autoimmune regulator)
- Bcl11b (B cell leukemia/lymphoma 11B)
- Cacybp (calcyclin binding protein)
- Ccdc86 (coiled-coil domain containing 86)
- Cd247 (CD247 antigen)
- Cd274 (CD274 antigen)
- Cd3e (CD3 antigen, epsilon polypeptide)
- Ddit3 (DNA-damage inducible transcript 3)
- Dntt (deoxynucleotidyltransferase, terminal)
- Dock2 (dedicator of cyto-kinesis 2)
- Elmo1 (engulfment and cell motility 1)
- Fasl (Fas ligand)
- Fas (Fas cell surface death receptor)
- Gphr (golgi pH regulator)
- HLA-DQA1
- Il18 (interleukin 18)
- Il2ra (interleukin 2 receptor, alpha chain)
- Il2rb (interleukin 2 receptor, beta chain)
- Irf1 (interferon regulatory factor 1)
- Jak3 (Janus kinase 3)
- Lat (linker for activation of T cells)
- Lck (lck proto-oncogene, Src family tyrosine kinase)
- Mtor (mechanistic target of rapamycin kinase)
- Ncaph2 (non-SMC condensin II complex, subunit H2)
- Ppp3cb (protein phosphatase 3, catalytic subunit, beta isoform)
- Ptpn22 (protein tyrosine phosphatase, non-receptor type 22 (lymphoid))
- Ptprc (protein tyrosine phosphatase receptor type C)
- Rabl3 (RAB, member RAS oncogene family-like 3)
- Rag1 (recombination activating 1)
- Rag2 (recombination activating gene 2)
- Rasgrp1 (RAS guanyl releasing protein 1)
- Relt (RELT tumor necrosis factor receptor)
- Rorc (RAR-related orphan receptor gamma)
- Sash3 (SAM and SH3 domain containing 3)
- Tcf12 (transcription factor 12)
- Tgfb1 (transforming growth factor, beta 1)
- Xrcc6 (X-ray repair cross complementing 6)
